Organism: Candidozyma auris
Source: Gene Ontology annotations
Aspect: biological process
Evidence codes: IEA electronic annotation

Genes annotated directly (1):
- CJI97_004811: acts upstream of or within, IEA

GO term: autophagosome assembly
The formation of a double membrane-bounded structure, the autophagosome, that occurs when a specialized membrane sac, called the isolation membrane, starts to enclose a portion of the cytoplasm.
Identifier: GO:0000045
Synonyms: autophagic vacuole assembly; autophagosome biosynthesis; autophagosome formation
Parent terms: is a organelle assembly; is a autophagosome organization
